Organism: Dictyostelium discoideum
Source: Gene Ontology annotations
Aspect: biological process
Evidence codes: ISS sequence or structural similarity

Genes annotated directly (1):
- cpsf3 (DNA repair metallo-beta-lactamase domain-containing protein): involved in, ISS

Further genes annotated to more specific terms (3):
cstf3 DDB_G0269370 DDB_G0272871

GO term: co-transcriptional RNA 3'-end processing, cleavage and polyadenylation pathway
Any process involved in transcription termination-coupled 3' processing of RNA polymerase II RNA transcripts by 3' end cleavage and addition of a poly(A) tail.
Identifier: GO:0180012
Synonyms: cotranscriptional 3'-end processing of RNA polymerase II transcripts
Parent terms: is a RNA 3'-end processing
Child terms with annotated genes: co-transcriptional mRNA 3'-end processing, cleavage and polyadenylation pathway (3)
